cobalt ion binding
Sus scrofa, Gene Ontology annotations

Binding to a cobalt ion (Co2+).

Identifier: GO:0050897
Synonyms: Co ion binding; cobalt binding
Parent terms: is a transition metal ion binding
Aspect: molecular function
Evidence codes: IEA electronic annotation

Genes annotated directly (2):
- NUDT16 (nudix hydrolase 16): enables, IEA
- ANKLE1 (ankyrin repeat and LEM domain containing 1): enables, IEA
